decreased protein localization to cell tip, with protein distributed in plasma membrane or cortex
Schizosaccharomyces pombe, PomBase single-locus phenotype annotations

A cell phenotype observed in the vegetative growth phase of the life cycle in which the localization of a protein to the cell tip is decreased, and an increased amount of the protein is instead detected distributed throughout the plasma membrane and/or cell cortex.

Identifier: FYPO:0003208
Synonyms: decreased protein localisation to cell tip, with protein distributed in plasma membrane or cortex; decreased protein localization to cell end, with protein distributed in plasma membrane or cortex; decreased protein localization to cell tip, with protein distributed in plasma membrane or cortex, during vegetative growth; reduced protein localization to cell tip, with protein distributed in plasma membrane or cortex
Parent terms: is a decreased protein localization to cell tip during vegetative growth
Child terms with annotated genes: decreased protein localization to cell cortex of cell tip, with protein distributed in cortex (9)

Genes whose perturbation gives this phenotype (12):
- act1 (actin): cps8-188 (amino_acid_mutation, Not assayed or wild type, microscopy) PMID:22891259
- myo1 (myosin I myo1): myo1-S361A (amino_acid_mutation, Not assayed or wild type, microscopy) PMID:19808887
- sec3 (exocyst complex subunit Sec3): sec3-913 (amino_acid_mutation, Not assayed or wild type, microscopy) PMID:22891673
- bud6 (actin-interacting protein 3): bud6delta (deletion, microscopy) PMID:15184402
- cdc42 (Rho family GTPase Cdc42): cdc42-3 (unknown, Not assayed or wild type, microscopy) PMID:22891673
- fim1 (fimbrin): fim1-A2 (partial_amino_acid_deletion, Not assayed or wild type, microscopy) PMID:21642440; fim1delta (deletion, microscopy) PMID:21642440
- kin1 (MARK/PAR-1 kinase Kin1): kin1delta (deletion, microscopy) PMID:20624220; kin1-TA (amino_acid_mutation, Not assayed or wild type, microscopy) PMID:29249658
- pal1 (protein Pal1): pal1(7A) (amino_acid_mutation, Not assayed or wild type, microscopy) PMID:29249658
- amo1 (nuclear rim protein Amo1): amo1delta (deletion, microscopy) PMID:15797925
- pom1 (DYRK family cell polarity protein kinase Pom1): pom1-KD (amino_acid_mutation, Not assayed or wild type, microscopy) PMID:21703453; pom1deltaC-700-1087 (partial_amino_acid_deletion, Not assayed or wild type, microscopy) PMID:21703453; pom1-6A (amino_acid_mutation, Not assayed or wild type, microscopy) PMID:21703453
- its3 (1-phosphatidylinositol-4-phosphate 5-kinase): its3-1 (amino_acid_mutation, Not assayed or wild type, microscopy) PMID:22891673
- rgf1 (RhoGEF family guanine nucleotide exchange factor Rgf1): rgf1-deltaNterm (partial_amino_acid_deletion, Not assayed or wild type, microscopy) PMID:24478458

Further genes annotated to more specific terms (8):
- apm1 (AP-1 complex subunit mu)
- orb6 (serine/threonine protein kinase Orb6)
- rga4 (Rho-type GTPase-activating protein Rga4)
- rga6 (Rho-type GTPase-activating protein Rga6)
- scd1 (RhoGEF Scd1)
- tea1 (cell end marker Tea1)
- tea3 (cell end marker Tea3)
- tip1 (CLIP170 family protein Tip1)
